Organism: Homo sapiens
Source: DGIdb

Targets (4):
- EHMT2 (euchromatic histone lysine methyltransferase 2): DTC
- PAH (phenylalanine hydroxylase): inhibitor; GuideToPharmacology
- TPH1 (tryptophan hydroxylase 1): inhibitor; GuideToPharmacology
- TPH2 (tryptophan hydroxylase 2): inhibitor; GuideToPharmacology

Compound: FENCLONINE
